TNRC18P2
Homo sapiens, miEAA, miRTarBase mature

microRNAs (41):
- hsa-miR-101-3p
- hsa-miR-1270
- hsa-miR-1343-3p
- hsa-miR-144-3p
- hsa-miR-1911-5p
- hsa-miR-3134
- hsa-miR-328-5p
- hsa-miR-34a-5p
- hsa-miR-34c-5p
- hsa-miR-3614-5p
- hsa-miR-410-3p
- hsa-miR-4292
- hsa-miR-4308
- hsa-miR-449a
- hsa-miR-449b-5p
- hsa-miR-4534
- hsa-miR-4632-3p
- hsa-miR-4683
- hsa-miR-541-3p
- hsa-miR-548au-3p
- hsa-miR-620
- hsa-miR-637
- hsa-miR-654-5p
- hsa-miR-6742-3p
- hsa-miR-6742-5p
- hsa-miR-6752-5p
- hsa-miR-6769a-5p
- hsa-miR-6769b-5p
- hsa-miR-6783-3p
- hsa-miR-6791-5p
- hsa-miR-6795-5p
- hsa-miR-6842-5p
- hsa-miR-6852-5p
- hsa-miR-6885-5p
- hsa-miR-6887-5p
- hsa-miR-7109-5p
- hsa-miR-7110-5p
- hsa-miR-8082
- hsa-miR-92a-2-5p
- hsa-miR-937-3p
- hsa-miR-939-3p
